GO term: cytoplasmic exosome (RNase complex)
Species: Dictyostelium discoideum
Database: Gene Ontology annotations
Description: A ribonuclease complex that has 3-prime to 5-prime processive hydrolytic exoribonuclease activity producing 5-prime-phosphomonoesters. Participates in a multitude of cellular RNA processing and degradation events preventing nuclear export and/or translation of aberrant RNAs. Restricted to processing linear and circular single-stranded RNAs (ssRNA) only. RNAs with complex secondary structures may have to be unwound or pre-processed by co-factors prior to entering the complex, esp if the 3-prime end is structured.
Identifier: GO:0000177
Synonyms: cytoplasmic exosome (ribonuclease complex); cytoplasmic exosome multienzyme ribonuclease complex; prokaryotic exosome multienzyme ribonuclease complex
Parent terms: is a exosome (RNase complex); part of cytoplasm
Aspect: cellular component
Evidence codes: IBA biological aspect of ancestor

Genes annotated directly: part of, IBA (11):
- DDB_G0268186 (hypothetical protein)
- DDB_G0284053 (hypothetical protein)
- DDB_G0285377 (hypothetical protein)
- DDB_G0292692 (hypothetical protein)
- DDB_G0293614 (hypothetical protein)
- DDB_G0280251 (hypothetical protein)
- DDB_G0271100 (hypothetical protein)
- DDB_G0276783 (hypothetical protein)
- DDB_G0271396 (hypothetical protein)
- DDB_G0291328 (hypothetical protein)
- DDB_G0291310 (hypothetical protein)
